# increased threonine level

Organism: Mus musculus
Source: Mouse Genome Informatics, Mammalian Phenotype annotations of single-gene genotypes

increase in the amount of threonine (2-amino-3-hydroxybutyric acid), a polar, uncharged, essential amino acid found in peptide linkage in proteins

Genes whose perturbation gives this phenotype (1):
- Pdxp (pyridoxal (pyridoxine, vitamin B6) phosphatase): Pdxp<tm1.2Ango>/Pdxp<tm1.2Ango> PMID:30327125

Further genes annotated to more specific terms (4):
Clcn5, Slc38a3, Slc6a19, Tdo2

Identifier: MP:0030700
Parent terms: is a increased amino acid level; is a abnormal threonine level
Child terms with annotated genes: hyperthreoninuria (2); increased circulating threonine level (2)
